alginic acid biosynthetic process
Pseudomonas aeruginosa PAO1, Gene Ontology annotations

The chemical reactions and pathways resulting in the formation of alginic acid, a hydrophilic polysaccharide occurring in, for example, the cell walls of brown algae (brown seaweeds).

Identifier: GO:0042121
Synonyms: alginate biosynthesis; alginate biosynthetic process; alginic acid anabolism; alginic acid biosynthesis; alginic acid formation; alginic acid synthesis
Parent terms: is a polysaccharide biosynthetic process; is a carboxylic acid biosynthetic process
Aspect: biological process
Evidence codes: IDA direct assay; IEA electronic annotation; IMP mutant phenotype

Genes annotated directly (17):
- algX (alginate biosynthesis protein AlgX): involved in, IDA PMID:15489449; IMP PMID:8550492; IEA
- algF (alginate o-acetyltransferase AlgF): involved in, IEA
- algJ (alginate o-acetylase AlgJ): involved in, IDA PMID:8636017; IEA
- algA (bifunctional mannose-1-phosphate guanylyltransferase/mannose-6-phosphate isomerase): involved in, IMP PMID:1846611
- ndk (nucleoside diphosphate kinase): involved in, IDA PMID:8809750
- algC (phosphomannomutase): involved in, IMP PMID:1903398; IMP PMID:22513190
- algL (alginate lyase): involved in, IMP PMID:8550492
- alg8 (glycosyltransferase alg8): involved in, IMP PMID:18524915; IEA
- algG (alginate-c5-mannuronan-epimerase AlgG): involved in, IMP PMID:12581364; IDA PMID:8144447; IEA
- algE (alginate production protein AlgE): involved in, IMP PMID:23335756; IEA
- alg44 (alginate biosynthesis protein Alg44): involved in, IDA PMID:16797016; IMP PMID:18524915; IEA
- algK (alginate biosynthesis protein AlgK): involved in, IDA PMID:9457868; IMP PMID:9457868; IEA
- algD (GDP-mannose 6-dehydrogenase AlgD): involved in, IDA PMID:7521247; IMP PMID:7521247; IEA
- algI (alginate o-acetylase AlgI): involved in, IEA
- algR (alginate biosynthesis regulatory protein AlgR): involved in, IEA
- algP (alginate regulatory protein AlgP): involved in, IMP PMID:1698761
- algB (two-component response regulator AlgB): involved in, IMP PMID:1738315; IEA
